increased protein acetylation during vegetative growth
Schizosaccharomyces pombe, PomBase single-locus phenotype annotations

A cellular process phenotype observed in the vegetative growth phase of the life cycle in which the acetylation of one or more specific proteins, or of specific protein sites, occurs to a greater extent than normal.

Identifier: FYPO:0004487
Parent terms: is a abnormal protein acetylation during vegetative growth

Genes whose perturbation gives this phenotype (2):
- tif51 (translation elongation factor eIF5A): tif51+ (wild_type, Overexpression, gel electrophoresis) PMID:18292091
- tif512 (translation elongation and termination factor eIF5A): tif512+ (wild_type, Overexpression, gel electrophoresis) PMID:18292091
